Organism: Saccharomyces cerevisiae S288C
Source: Gene Ontology annotations
Aspect: cellular component
Evidence codes: IBA biological aspect of ancestor; IDA direct assay; IEA electronic annotation; IPI physical interaction

Genes annotated directly (11):
- POP7: part of, IPI PMID:22167472; IDA PMID:9618478; IDA PMID:9620854; IEA; 1 more
- POP6: part of, IPI PMID:22167472; IDA PMID:9620854
- POP8: part of, IPI PMID:22167472; IDA PMID:9620854; IEA; IBA
- RPP1 (RNA-binding RNA processing protein RPP1): part of, IPI PMID:22167472; IPI with RPR1 PMID:9353260; IDA PMID:9620854; IBA
- POP1: part of, IPI PMID:22167472; IDA PMID:9620854; IEA; IBA
- RPR2: part of, IDA PMID:19095620; IPI PMID:22167472; IDA PMID:9620854; IBA
- POP4 (RNase P/RNase MRP complex subunit): part of, IPI PMID:22167472; IDA PMID:9620854
- RPR1 (ncRNA): part of, IDA PMID:19095620; IDA PMID:9620854
- POP3 (Pop3p): part of, IPI PMID:22167472; IPI with RPR1 PMID:9029160; IDA PMID:9620854; IBA
- SNM1 (Snm1p): part of, IBA
- POP5 (RNA-binding protein POP5): part of, IPI PMID:22167472; IDA PMID:9620854; IBA

GO term: nucleolar ribonuclease P complex
A ribonuclease P complex located in the nucleolus of a eukaryotic cell, where it catalyzes the 5' endonucleolytic cleavage of precursor tRNAs to yield mature tRNAs. Eukaryotic nucleolar ribonuclease P complexes generally contain a single RNA molecule that is necessary but not sufficient for catalysis, and several protein molecules.
Identifier: GO:0005655
Synonyms: nucleolar RNase P complex
Parent terms: is a multimeric ribonuclease P complex; is a nuclear protein-containing complex; part of nucleolus
